Organism: Sus scrofa
Source: Gene Ontology annotations
Aspect: biological process
Evidence codes: IEA electronic annotation

Genes annotated directly (1):
- UBXN2B (UBX domain protein 2B): involved in, IEA

GO term: negative regulation of protein localization to centrosome
Any process that stops, prevents or reduces the frequency, rate or extent of protein localization to centrosome.
Identifier: GO:1904780
Synonyms: down regulation of protein localisation to centrosome; down regulation of protein localization to centrosome; down-regulation of protein localisation to centrosome; down-regulation of protein localization to centrosome; downregulation of protein localisation to centrosome; downregulation of protein localization to centrosome
Parent terms: is a negative regulation of protein localization; is a regulation of protein localization to centrosome
Regulates: negatively regulates protein localization to centrosome
